Organism: Bos taurus
Source: Gene Ontology annotations
Aspect: molecular function
Evidence codes: IBA biological aspect of ancestor; IEA electronic annotation

Genes annotated directly (5):
- COMMD1 (copper metabolism domain containing 1): enables, IEA
- NEDD4 (NEDD4 E3 ubiquitin protein ligase): enables, IBA; IEA
- NEDD4L (NEDD4 like E3 ubiquitin protein ligase): enables, IBA; IEA
- SCN1B: enables, IBA
- SCN3B: enables, IBA

GO term: sodium channel inhibitor activity
Binds to and stops, prevents, or reduces the activity of a sodium channel.
Identifier: GO:0019871
Parent terms: is a ion channel inhibitor activity; is a sodium channel regulator activity
